Set: GOCC_RIBONUCLEASE_MRP_COMPLEX
Species: Homo sapiens
Database: MSigDB 2026.2.Hs, GO cellular component
Description: ribonuclease MRP complex
Exact source: GO:0000172

Members (12):
- POP1 (POP1 ribonuclease P/MRP subunit)
- POP4 (POP4 ribonuclease P/MRP subunit)
- POP5 (POP5 ribonuclease P/MRP subunit)
- POP7 (POP7 ribonuclease P/MRP subunit)
- RMP24 (ribonuclease MRP subunit p24)
- RMP64 (ribonuclease MRP subunit p64)
- RPP14 (ribonuclease P/MRP subunit p14)
- RPP25 (ribonuclease P/MRP subunit p25)
- RPP25L (ribonuclease P/MRP subunit p25 like)
- RPP30 (ribonuclease P/MRP subunit p30)
- RPP38 (ribonuclease P/MRP subunit p38)
- RPP40 (ribonuclease P/MRP subunit p40)
